# clear cell renal cell carcinoma

Organism: Xenopus laevis
Source: Alliance of Genome Resources disease annotations
Evidence codes: IEA electronic annotation

A renal cell carcinoma that has material basis in cells that appear very pale or clear when examined under microscope.

Associated genes (63):
- tp53.S (tumor protein p53 S homeolog): marker via orthology, IEA based on TP53 (Hsa)
- srsf2.L (serine/arginine-rich splicing factor 2 L homeolog): marker via orthology, IEA based on SRSF2 (Hsa)
- iscu.L (iron-sulfur cluster assembly enzyme L homeolog): marker via orthology, IEA based on ISCU (Hsa)
- atp5pb.S (ATP synthase peripheral stalk-membrane subunit b S homeolog): marker via orthology, IEA based on ATP5PB (Hsa)
- map3k8.S (mitogen-activated protein kinase kinase kinase 8 S homeolog): marker via orthology, IEA based on MAP3K8 (Hsa) | implicated via orthology, IEA based on MAP3K8 (Hsa)
- gata1.S (GATA binding protein 1 S homeolog): marker via orthology, IEA based on GATA1 (Hsa)
- fto.L (FTO alpha-ketoglutarate dependent dioxygenase L homeolog): marker via orthology, IEA based on FTO (Hsa) | implicated via orthology, IEA based on FTO (Hsa)
- tp53.L (tumor protein p53 L homeolog): marker via orthology, IEA based on TP53 (Hsa)
- srsf6.S (serine/arginine-rich splicing factor 6 S homeolog): marker via orthology, IEA based on SRSF6 (Hsa)
- pak6.L (p21 protein (Cdc42/Rac)-activated kinase 6 L homeolog): implicated via orthology, IEA based on PAK6 (Hsa)
- pak4.S (p21 protein (Cdc42/Rac)-activated kinase 4 S homeolog): marker via orthology, IEA based on PAK4 (Hsa)
- igf1r.S (insulin like growth factor 1 receptor S homeolog): implicated via orthology, IEA based on IGF1R (Hsa)
- cxcr4.L (C-X-C motif chemokine receptor 4 L homeolog): marker via orthology, IEA based on CXCR4 (Hsa)
- ep300.L (E1A binding protein p300 L homeolog): marker via orthology, IEA based on EP300 (Hsa)
- setd2.S (SET domain containing 2 S homeolog): implicated via orthology, IEA based on SETD2 (Hsa)
- srsf5.L (serine/arginine-rich splicing factor 5 L homeolog): marker via orthology, IEA based on SRSF5 (Hsa)
- gata2.S (GATA binding protein 2 S homeolog): marker via orthology, IEA based on GATA2 (Hsa)
- ackr3.S (atypical chemokine receptor 3 S homeolog): marker via orthology, IEA based on ACKR3 (Hsa)
- ddr1.L (discoidin domain receptor tyrosine kinase 1 L homeolog): marker via orthology, IEA based on DDR1 (Hsa)
- smarcb1.L (SWI/SNF related BAF chromatin remodeling complex subunit B1 L homeolog): marker via orthology, IEA based on SMARCB1 (Hsa)
- srsf7.S (serine/arginine-rich splicing factor 7 S homeolog): marker via orthology, IEA based on SRSF7 (Hsa)
- ddr1.S (discoidin domain receptor tyrosine kinase 1 S homeolog): marker via orthology, IEA based on DDR1 (Hsa)
- mthfr.S (methylenetetrahydrofolate reductase (NAD(P)H) S homeolog): implicated via orthology, IEA based on MTHFR (Hsa)
- srsf1.S (serine/arginine-rich splicing factor 1 S homeolog): marker via orthology, IEA based on SRSF1 (Hsa)
- pdgfb.L (platelet derived growth factor subunit B L homeolog): marker via orthology, IEA based on PDGFB (Hsa)
- srsf4.S (serine/arginine-rich splicing factor 4 S homeolog): marker via orthology, IEA based on SRSF4 (Hsa)
- pak4.L (p21 protein (Cdc42/Rac)-activated kinase 4 L homeolog): marker via orthology, IEA based on PAK4 (Hsa)
- f2.L (coagulation factor II, thrombin L homeolog): marker via orthology, IEA based on F2 (Hsa)
- srsf5.S (serine/arginine-rich splicing factor 5 S homeolog): marker via orthology, IEA based on SRSF5 (Hsa)
- egln3.L (egl-9 family hypoxia-inducible factor 3 L homeolog): marker via orthology, IEA based on EGLN3 (Hsa)
- cxcl12.S (C-X-C motif chemokine ligand 12 S homeolog): marker via orthology, IEA based on CXCL12 (Hsa)
- atp5po.L (ATP synthase peripheral stalk subunit OSCP L homeolog): marker via orthology, IEA based on ATP5PO (Hsa)
- kat8.L (K(lysine) acetyltransferase 8 L homeolog): marker via orthology, IEA based on KAT8 (Hsa)
- pdgfb.S (platelet derived growth factor subunit B S homeolog): marker via orthology, IEA based on PDGFB (Hsa)
- myc.S (MYC proto-oncogene, bHLH transcription factor S homeolog): marker via orthology, IEA based on MYC (Hsa)
- bax.S (BCL2-associated X protein S homeolog): marker via orthology, IEA based on BAX (Hsa)
- myc.L (MYC proto-oncogene, bHLH transcription factor L homeolog): marker via orthology, IEA based on MYC (Hsa)
- srsf7.L (serine/arginine-rich splicing factor 7 L homeolog): marker via orthology, IEA based on SRSF7 (Hsa)
- iscu.S (iron-sulfur cluster assembly enzyme S homeolog): marker via orthology, IEA based on ISCU (Hsa)
- cxcl12.L (C-X-C motif chemokine ligand 12 L homeolog): marker via orthology, IEA based on CXCL12 (Hsa)
- egln3.S (egl-9 family hypoxia-inducible factor 3 S homeolog): marker via orthology, IEA based on EGLN3 (Hsa)
- gata1.L (GATA binding protein 1 L homeolog): marker via orthology, IEA based on GATA1 (Hsa)
- eng.L (endoglin L homeolog): marker via orthology, IEA based on ENG (Hsa)
- srsf4.L (serine/arginine-rich splicing factor 4 L homeolog): marker via orthology, IEA based on SRSF4 (Hsa)
- smarcb1.S (SWI/SNF related BAF chromatin remodeling complex subunit B1 S homeolog): marker via orthology, IEA based on SMARCB1 (Hsa)
- atp5po.S (ATP synthase peripheral stalk subunit OSCP S homeolog): marker via orthology, IEA based on ATP5PO (Hsa)
- igf1r.L (insulin like growth factor 1 receptor L homeolog): implicated via orthology, IEA based on IGF1R (Hsa)
- setd2.L (SET domain containing 2 L homeolog): implicated via orthology, IEA based on SETD2 (Hsa)
- srsf1.L (serine/arginine-rich splicing factor 1 L homeolog): marker via orthology, IEA based on SRSF1 (Hsa)
- map3k8.L (mitogen-activated protein kinase kinase kinase 8 L homeolog): marker via orthology, IEA based on MAP3K8 (Hsa) | implicated via orthology, IEA based on MAP3K8 (Hsa)
- bax.L (BCL2-associated X protein L homeolog): marker via orthology, IEA based on BAX (Hsa)
- srsf2.S (serine/arginine-rich splicing factor 2 S homeolog): marker via orthology, IEA based on SRSF2 (Hsa)
- srsf6.L (serine/arginine-rich splicing factor 6 L homeolog): marker via orthology, IEA based on SRSF6 (Hsa)
- mthfr.L (methylenetetrahydrofolate reductase (NAD(P)H) L homeolog): implicated via orthology, IEA based on MTHFR (Hsa)
- gata2.L (GATA binding protein 2 L homeolog): marker via orthology, IEA based on GATA2 (Hsa)
- f2.S (coagulation factor II, thrombin S homeolog): marker via orthology, IEA based on F2 (Hsa)
- cxcr4.S (C-X-C motif chemokine receptor 4 S homeolog): marker via orthology, IEA based on CXCR4 (Hsa)
- ackr3.L (atypical chemokine receptor 3 L homeolog): marker via orthology, IEA based on ACKR3 (Hsa)
- gstp1.L (glutathione S-transferase pi 1 L homeolog): implicated via orthology, IEA based on GSTP1 (Hsa)
- ep300.S (E1A binding protein p300 S homeolog): marker via orthology, IEA based on EP300 (Hsa)
- pak6.S (p21 protein (Cdc42/Rac)-activated kinase 6 S homeolog): implicated via orthology, IEA based on PAK6 (Hsa)
- eng.S (endoglin S homeolog): marker via orthology, IEA based on ENG (Hsa)
- atp5pb.L (ATP synthase peripheral stalk-membrane subunit b L homeolog): marker via orthology, IEA based on ATP5PB (Hsa)

Identifier: DOID:4467
Synonyms: ccRCC; clear cell carcinoma of kidney; clear cell kidney carcinoma; clear cell RCC; conventional (Clear cell) renal cell carcinoma; conventional renal cell carcinoma
Parent terms: is a renal cell carcinoma
